GO Molecular Function GeneRIF
Organism: Caenorhabditis elegans
Source: WormEnrichr
Each entry lists genes linked to the term through PubMed papers that mention both.

cku-70, wrn-1, slx-1, gmn-1, somi-1, rpa-1, him-6 (3'-5' DNA helicase activity (GO:0043138))
wrn-1, drh-3, dcr-1, elli-1, laf-1, drh-1, mel-46 (3'-5' RNA helicase activity (GO:0034458))
cku-70, wrn-1, slx-1, gmn-1, somi-1, rpa-1, him-6 (5'-3' DNA helicase activity (GO:0043139))
cku-70, wrn-1, slx-1, gmn-1, somi-1, rpa-1, him-6 (DNA helicase activity (GO:0003678))
grk-2, gar-2, dop-2, nca-2, dop-1, ser-7, dop-3 (G-protein coupled amine receptor activity (GO:0008227))
seb-3, kin-1, npr-9, npr-6, glr-1 (G-protein coupled peptide receptor activity (GO:0008528))
ksr-1, mrck-1, cdc-42, let-502, lin-45, rhgf-2, rho-1 (GTPase activator activity (GO:0005096))
wrn-1, drh-3, dcr-1, elli-1, laf-1, drh-1, mel-46 (RNA helicase activity (GO:0003724))
smu-2, rsr-2, smu-1, gld-3, csr-1, gld-2 (RNA polymerase core enzyme binding (GO:0043175))
nhr-64, sur-7, klf-3, cytb-5.1, cytb-5.2 (acyl-CoA desaturase activity (GO:0016215))
exc-4, pkd-2, dat-1, mps-1, cup-4, hrg-1 (amino acid transmembrane transporter activity (GO:0015171))
exc-4, clh-3, abts-1, clh-1, kcc-2 (anion:anion antiporter activity (GO:0015301))
tax-4, fbf-1, cng-3, lite-1, mrp-1, gcy-35, egl-4 (cGMP binding (GO:0030553))
daf-19, egl-46, crh-1, erl-1, ocr-2, shn-1, egl-19, slo-2 (calcium channel regulator activity (GO:0005246))
cmk-1, unc-43, osm-9, ocr-2, egl-30, glr-1 (calmodulin-dependent protein kinase activity (GO:0004683))
dnj-17, pck-1, umps-1, pyk-1, fat-1, fahd-1 (carboxy-lyase activity (GO:0016831))
sod-1, sod-5, apl-1, mtl-1, mtl-2 (copper ion binding (GO:0005507))
rnt-1, par-6, ceh-18, unc-43, vab-1, cdc-42, wve-1, par-3 (ephrin receptor binding (GO:0046875))
gly-12, gly-13, gly-14, fut-6, F08A8.5, fut-1 (fucosyltransferase activity (GO:0008417))
mes-2, met-1, set-1, set-2, ash-2, dpy-21, dpy-30, mes-4 (histone-lysine N-methyltransferase activity (GO:0018024))
elpc-3, daf-16, elpc-1, mys-2, sir-2.4, prmt-5, src-1, sumv-1 (histone acetyltransferase activity (GO:0004402))
cah-4, bre-1, aco-1, fat-1, clc-1, ger-1, gmd-2 (hydro-lyase activity (GO:0016836))
sar-1, osm-9, clh-1, mcu-1, aqp-4, slo-2, slo-1, aqp-2 (ion antiporter activity (GO:0099516))
exc-4, mps-1, tmc-1, cup-4, nhx-2, mec-4 (ion transmembrane transporter activity (GO:0015075))
ksr-1, gsk-3, dpl-1, lin-45, gld-1, csr-1, cpb-3 (kinase activity (GO:0016301))
unc-77, grk-2, unc-80, twk-7, nca-2, dop-3 (leak channel activity (GO:0022840))
ctbp-1, unc-43, nhr-62, lipl-4, aak-2, pdhk-2 (lipase activity (GO:0016298))
dhc-1, unc-116, unc-16, cls-1, cls-3, bicd-1, cls-2 (microtubule plus-end binding (GO:0051010))
osm-9, ocr-2, odr-4, gcy-28, scd-2, dbl-1 (olfactory receptor activity (GO:0004984))
pfn-1, gtl-1, rab-10, gon-2, gsnl-1, unc-104, cnt-1 (phosphatidylinositol-4,5-bisphosphate binding (GO:0005546))
pfn-1, gtl-1, rab-10, gon-2, gsnl-1, cnt-1, mtm-3 (phosphatidylinositol bisphosphate binding (GO:1902936))
tat-1, dnpp-1, wah-1, tat-2, num-1 (phospholipid scramblase activity (GO:0017128))
lgc-55, abts-1, unc-24, unc-1, slo-2, kcc-2, slo-1 (potassium ion antiporter activity (GO:0022821))
lgc-55, abts-1, unc-24, unc-1, slo-2, kcc-2, slo-1 (potassium ion symporter activity (GO:0022820))
pgl-3, pgl-1, sepa-1, prmt-5, prmt-7, prmt-9 (protein-arginine N-methyltransferase activity (GO:0016274))
spr-1, ctbp-1, daf-16, lin-35, sox-2, aak-2, utx-1, egl-4 (protein deacetylase activity (GO:0033558))
hsf-1, ksr-1, gsk-3, dpl-1, hpk-1, lin-45, gld-1, cpb-3 (protein kinase activity (GO:0004672))
hif-1, efk-1, bli-3, ksr-1, lin-45, plk-1, memo-1 (protein kinase inhibitor activity (GO:0004860))
paa-1, vrk-1, rsa-2, mex-5, let-92, lem-4, unc-51, rsa-1 (protein phosphatase 2A binding (GO:0051721))
rbd-1, cep-1, let-7, ncl-1, dao-5, fib-1, wdr-46, skn-1 (rRNA binding (GO:0019843))
